actin filament network formation
Macaca mulatta, Gene Ontology annotations

The assembly of a network of actin filaments; actin filaments on different axes and with differing orientations are crosslinked together to form a mesh of filaments.

Identifier: GO:0051639
Synonyms: actin gel biosynthesis; actin gel formation
Parent terms: is a actin filament organization
Aspect: biological process
Evidence codes: IBA biological aspect of ancestor; IEA electronic annotation

Genes annotated directly (1):
- COBL (cordon-bleu WH2 repeat protein): involved in, IBA; IEA

Genes annotated directly: involved in, IEA (6):
ACTN1, BLOC1S6, CARMIL1, CARMIL2, ILK, PARVA

Genes annotated directly: involved in, IBA (4):
LCP1 PLS1 SPIRE1 SPIRE2
